# replication fork reversal

Organism: Canis lupus familiaris
Source: Gene Ontology annotations
Aspect: biological process
Evidence codes: IBA biological aspect of ancestor; IEA electronic annotation

Replication fork processing that involves the unwinding of blocked forks to form four-stranded structures resembling Holliday junctions, which are subsequently resolved.

Genes annotated directly (4):
- DNA2 (DNA replication helicase/nuclease 2): involved in, IBA; IEA
- HLTF (helicase like transcription factor): involved in, IEA
- PARP1 (poly(ADP-ribose) polymerase 1): involved in, IEA
- ZRANB3 (zinc finger RANBP2-type containing 3): involved in, IBA; IEA

Identifier: GO:0071932
Parent terms: is a replication fork processing
